Relations of Homo sapiens P2RY2 in curated interaction databases, through Pathway Commons

P2RY2 interacts with ADGRE5 (BioGRID) [PMID 33961781]; APEX1 (BioGRID) [PMID 28986522]; APOB (BioGRID) [PMID 33961781]; APP (BioGRID) [PMID 21832049]; ATP12A (BioGRID) [PMID 33961781]; ATP13A3 (BioGRID) [PMID 33961781]; ATP1A3 (BioGRID) [PMID 33961781]; ATP2A3 (BioGRID) [PMID 33961781]; ATP2B1 (BioGRID) [PMID 33961781]; ATP2B3 (BioGRID) [PMID 33961781]; ATP2B4 (BioGRID) [PMID 33961781]; ATP5IF1 (BioGRID) [PMID 33961781]; ATP9A (BioGRID) [PMID 33961781]; BRI3BP (BioGRID) [PMID 33961781]; BRK1 (IntAct) [PMID 32814053]; CAV2 (BioGRID) [PMID 33961781]; CD47 (HPRD) [PMID 11331301]; CDH5 (BioGRID) [PMID 25657827]; CLN3 (BioGRID) [PMID 33961781]; CLPTM1 (BioGRID) [PMID 33961781]; CMTM6 (BioGRID) [PMID 33961781]; DAD1 (BioGRID) [PMID 33961781]; DERL1 (BioGRID) [PMID 33961781]; DERL2 (BioGRID) [PMID 33961781]; DHCR24 (BioGRID) [PMID 33961781].
P2RY2 interacts with DNAJC11 (BioGRID) [PMID 33961781]; DNAJC16 (BioGRID) [PMID 33961781]; DYM (BioGRID) [PMID 33961781]; ENDOD1 (BioGRID) [PMID 33961781]; ERGIC3 (BioGRID) [PMID 33961781]; ERMP1 (BioGRID) [PMID 33961781]; FAM8A1 (BioGRID) [PMID 33961781]; FANCD2 (BioGRID) [PMID 33961781]; FIRRM (BioGRID) [PMID 33961781]; GHITM (BioGRID) [PMID 33961781]; GOLGA5 (BioGRID) [PMID 33961781]; GOSR1 (BioGRID) [PMID 33961781]; GPAA1 (BioGRID) [PMID 33961781]; HEATR1 (BioGRID) [PMID 33961781]; HMGCR (BioGRID) [PMID 33961781]; HNF4A (BIND) [PMID 14988562]; HS2ST1 (BioGRID) [PMID 33961781]; INTS1 (BioGRID) [PMID 33961781]; INTS12 (BioGRID) [PMID 33961781]; IPO8 (BioGRID) [PMID 33961781]; ITGAV (HPRD) [PMID 11331301]; ITGB3 (HPRD) [PMID 11331301]; ITGB5 (HPRD) [PMID 11331301]; ITPRIPL1 (BioGRID) [PMID 33961781]; KDELR1 (BioGRID) [PMID 33961781].
P2RY2 interacts with KDR (HPRD) [PMID 15175347]; KIAA2013 (BioGRID) [PMID 33961781]; LBR (BioGRID) [PMID 33961781]; LMBR1 (BioGRID) [PMID 33961781]; MAOB (BioGRID) [PMID 33961781]; MARCHF6 (BioGRID) [PMID 33961781]; MBOAT7 (BioGRID) [PMID 33961781]; MCU (BioGRID) [PMID 33961781]; METTL9 (BioGRID) [PMID 33961781]; MOV10 (BioGRID) [PMID 22658674]; MRS2 (BioGRID) [PMID 33961781]; NHERF1 (IntAct) [PMID 9671706]; NLRP3 (BioGRID) [PMID 31553908]; NOMO1 (BioGRID) [PMID 33961781]; NUP205 (BioGRID) [PMID 33961781]; PGAP4 (BioGRID) [PMID 33961781]; PIGG (BioGRID) [PMID 33961781]; PIGU (BioGRID) [PMID 33961781]; PTDSS2 (BioGRID) [PMID 33961781]; RABL3 (BioGRID) [PMID 33961781]; RER1 (BioGRID) [PMID 33961781]; RFT1 (BioGRID) [PMID 33961781]; RINT1 (BioGRID) [PMID 33961781]; RMND1 (BioGRID) [PMID 33961781]; RNF185 (BioGRID) [PMID 33961781].
P2RY2 interacts with RNF5 (BioGRID) [PMID 33961781]; SAAL1 (BioGRID) [PMID 33961781]; SACM1L (BioGRID) [PMID 33961781]; SCAMP2 (BioGRID) [PMID 33961781]; SCAMP3 (BioGRID) [PMID 33961781]; SGPP1 (BioGRID) [PMID 33961781]; SLC19A2 (BioGRID) [PMID 33961781]; SLC29A1 (BioGRID) [PMID 33961781]; SLC30A5 (BioGRID) [PMID 33961781]; SLC30A6 (BioGRID) [PMID 33961781]; SLC30A7 (BioGRID) [PMID 33961781]; SLC39A10 (BioGRID) [PMID 33961781]; SLC39A14 (BioGRID) [PMID 33961781]; SLC39A4 (BioGRID) [PMID 33961781]; SLC39A6 (BioGRID) [PMID 33961781]; SLC4A2 (BioGRID) [PMID 33961781]; SLC7A6 (BioGRID) [PMID 33961781]; SRC (BioGRID/HPRD) [PMID 14670955]; STX5 (BioGRID) [PMID 33961781]; SURF4 (BioGRID) [PMID 33961781]; SYNJ2BP (BioGRID) [PMID 33961781]; SYVN1 (BioGRID) [PMID 33961781]; THADA (BioGRID) [PMID 33961781]; TM9SF3 (BioGRID) [PMID 33961781]; TM9SF4 (BioGRID) [PMID 33961781].
P2RY2 interacts with TMCO1 (BioGRID) [PMID 33961781]; TMEM160 (BioGRID) [PMID 33961781]; TMEM161A (BioGRID) [PMID 33961781]; TMEM259 (BioGRID) [PMID 33961781]; TMEM87A (BioGRID) [PMID 33961781]; TNPO3 (BioGRID) [PMID 33961781]; TOMM22 (BioGRID) [PMID 33961781]; TPCN1 (BioGRID) [PMID 33961781]; TTYH3 (BioGRID) [PMID 33961781]; UBE2J1 (BioGRID) [PMID 33961781]; VKORC1L1 (BioGRID) [PMID 33961781]; XPO4 (BioGRID) [PMID 33961781]; YIPF5 (BioGRID) [PMID 33961781]; YIPF6 (BioGRID) [PMID 33961781].
P2RY2 is in a complex with GNA12 (CORUM) [PMID 17452627]; ITGAV (CORUM) [PMID 17452627].